nonsense-mediated decay complex
Macaca mulatta, Gene Ontology annotations

A highly conserved protein complex that recognises and elicits the rapid degradation of mRNAs in which an amino-acid codon has changed to a nonsense codon; occurs when the 3' end is not protected by a 3'-poly(A) tail; degradation proceeds in the 3' to 5' direction.

Identifier: GO:0170010
Synonyms: Upf complex
Parent terms: is a catalytic complex
Aspect: cellular component
Evidence codes: IEA electronic annotation

Genes annotated directly (1):
- SMG5 (SMG5 nonsense mediated mRNA decay factor): part of, IEA
